# intestinal stem cell homeostasis

Organism: Danio rerio
Source: ZFIN single-gene phenotypes, by affected structure or process
Aspect: biological process

Any biological process involved in the maintenance of the steady-state number of intestinal stem cells within a population of cells.

Genes whose perturbation gives this phenotype (1):
- epg5 (ectopic P-granules 5 autophagy tethering factor): (disrupted) epg5<ia31/ia31> ZDB-PUB-190227-20

Identifier: GO:0036335
Parent terms: is a homeostasis of number of cells
